CREB5 (cAMP responsive element binding protein 5)
Homo sapiens, ChEA3 tissue library, retina

Content: genes co-expressed with the factor in samples of this tissue

Co-expressed genes (300):
DDHD1, LRCH3, S100PBP, PAK1, USP15, KANSL1L, ZNF37BP, ART3, MED17, NBPF1, HEMK1, POLR1HASP, GPR137C, ZNF713, PAXIP1, AC024560.3, RAD54L2, FER, HIBCH, AGO3, RSPRY1, GPR83, ZNF891, RSRP1, MYSM1,
ADCY10P1, TUBE1, ZNF445, MTERF1, GPALPP1, ZNF621, CEP43, GATAD1, ZCCHC8, DDX18, CNOT2, ZNF224, N4BP2L2, RIPOR2, MPPED2, RPP14, GANC, GOLGA2P5, KIN, LHCGR, PEAK1, HOOK3, AGO2, ZNF7, MTHFD2L,
NAIP, PPHLN1, TEX10, CHRM5, AP000347.2, ZNF767P, ZNF623, PLG, ERI1, GRIN3A, FRA10AC1, THAP6, ZC3H8, ZNF765, TRMT10B, CLK4, TBCK, ZNF605, AJAP1, C2orf92, ST8SIA5, ZNF280D, RPL32P3, ARL10, ELMOD3,
HINFP, SMG1, TIGD1, TRMT44, AKAP19, DTWD1, GMEB1, SIMC1, DZANK1, CSMD3, LTO1, GSDMB, C15orf40, PPIP5K2, MBD5, SYT15, CFAP44, CLEC2D, FBXO25, NIPAL1, USP6NL, ZBTB8B, NEU3, MED28, PLEKHA1,
SLC1A6, EGFL8, ZNF8, CTTNBP2NL, RP11-124L9.2, STARD9, RBM28, ADGB, ZNF431, CSPG4P12, ODF2L, AVIL, ZNF674, DBT, TPCN2, TET2, DPY19L2P1, KRABD5, CCDC158, CCDC90B, MITD1, RBM48, RP11-111M22.2, GABPB2, ZNF788P,
RPS6KA5, ZNF814, USP8, UBN2, SZT2, CRLF3, FAM111B, RYR3, LY6G5B, STAG3, IRAK3, POU5F2, CEP162, SCYL3, C2CD3, BACH2, ZNF813, MTCYBP14, SLC35A3, HIF1AN, ZNF284, EP400P1, EPC1, SFXN2, DRC8,
ZNF234, SEPTIN7P2, ZNF26, UBE3D, LLPH, RP11-308D16.2, SPDYE16, POC1B, ZBTB8A, C4orf17, ADAT2, INTU, LINS1, ZNF70, CFL1P1, DNM1P51, FIRRM, GK5, RP11-295P9.13, SYT16, QTRT2, FAM227A, TYW5, LINC02210, BEST3,
TACC2, FBXL20, TUBGCP4, ABCB4, ACSBG1, RP5-1198O20.5, RP11-1023L17.1, CECR7, EML4, PDE1B, ZNF471, SLC25A40, B4GALNT2, INTS4, EFHC1, ZDHHC15, MRPS5, SHPRH, TCEANC2, TERF1, ZNF37A, CSAD, RP11-646I6.3, RTKN2, ZKSCAN3,
TAMM41, PGBD2, TEX35, NPIPB4, NOPCHAP1, ATXN7, MOB3B, TTPA, ZBTB35, GTF2IRD2, NSUN4, FSD2, ZNF286B, RP11-226E21.4, EIF2AP4, ZNF430, FAM231D, TVP23A, MCM9, PAPOLG, NGLY1, WASH5P, PHACTR4, F2RL3, MPV17L,
LRP2BP, KLF8, RPAP2, ZNF169, ZNF225, AC010980.2, SLC22A25, SRD5A1, SOD2, ZNG1F, STAG3L3, AC004076.7, POLR2J2, DELEC1, MRPS31P5, NME9, ZNF419, HEMK2, TAS2R4, TAF8, TUT4, PUS7L, RFX7, ZNF83, GPR26,
GTF2H2, RP11-705C15.2, RP11-6L6.2, CFTR, LRIG2, RP11-484L7.2, CCDC83, PTPRZ1, FER1L5, UQCRHL, ZNF585A, BMS1P4, HLA-L, RNF169, TEDDM1, ALG9, ZSCAN30, RP11-465B22.3, SRRM4, HCAR1, ZNF546, CSMD2, MST1L, RHD, ZNF200,
SOX4, DUSP11, L3MBTL1, TTC34, CFLAR, GTF2IP20, FOXP2, ZNF333, KIAA1755, ADGRF5P1, CDH9, SREK1, EFCAB5, ZNF100, ZNF620, SPATA6L, SFT2D2, XRCC2, NOX5, DRAXIN, FCRL1, REV3L, ZBP1, VPS13B, ZFC3H1
